Organism: Arabidopsis thaliana
Source: AGRIS AtRegNet (part 3 of 4)

DAP-seq targets, PMID 27203113, continued:
AT4G10925, AT4G10940, AT4G11030, AT4G11040, AT4G11120, AT4G11160, AT4G11170, AT4G11175, AT4G11200, AT4G11310, AT4G11320, AT4G11340, AT4G11385, AT4G11393, AT4G11400, AT4G11410, AT4G11430, AT4G11440, AT4G11450, AT4G11540, AT4G11550, AT4G11590, AT4G11630, AT4G11670, AT4G11680,
AT4G11790, AT4G11810, AT4G11940, AT4G11950, AT4G11990, AT4G12005, AT4G12050, AT4G12060, AT4G12090, AT4G12115, AT4G12180, AT4G12190, AT4G12275, AT4G12280, AT4G12290, AT4G12360, AT4G12410, AT4G12423, AT4G12432, AT4G12450, AT4G12510, AT4G12540, AT4G12580, AT4G12640, AT4G12680,
AT4G12750, AT4G12790, AT4G12810, AT4G12820, AT4G12830, AT4G12850, AT4G12900, AT4G12917, AT4G12950, AT4G12980, AT4G13030, AT4G13040, AT4G13050, AT4G13100, AT4G13130, AT4G13150, AT4G13160, AT4G13170, AT4G13210, AT4G13215, AT4G13263, AT4G13264, AT4G13360, AT4G13400, AT4G13442,
AT4G13450, AT4G13500, AT4G13505, AT4G13575, AT4G13590, AT4G13600, AT4G13620, AT4G13630, AT4G13690, AT4G13970, AT4G13990, AT4G13992, AT4G14020, AT4G14060, AT4G14096, AT4G14165, AT4G14200, AT4G14226, AT4G14250, AT4G14301, AT4G14305, AT4G14330, AT4G14345, AT4G14358, AT4G14370,
AT4G14380, AT4G14390, AT4G14403, AT4G14450, AT4G14470, AT4G14490, AT4G14615, AT4G14620, AT4G14622, AT4G14650, AT4G14661, AT4G14730, AT4G14740, AT4G14746, AT4G14819, AT4G14820, AT4G14920, AT4G14930, AT4G14980, AT4G14990, AT4G15020, AT4G15050, AT4G15061, AT4G15080, AT4G15120,
AT4G15240, AT4G15260, AT4G15390, AT4G15430, AT4G15590, AT4G15610, AT4G15620, AT4G15650, AT4G15660, AT4G15670, AT4G15690, AT4G15700, AT4G15715, AT4G15720, AT4G15730, AT4G15830, AT4G15860, AT4G15953, AT4G15970, AT4G16000, AT4G16008, AT4G16024, AT4G16050, AT4G16105, AT4G16140,
AT4G16150, AT4G16155, AT4G16162, AT4G16180, AT4G16330, AT4G16380, AT4G16400, AT4G16410, AT4G16444, AT4G16447, AT4G16451, AT4G16490, AT4G16500, AT4G16540, AT4G16610, AT4G16650, AT4G16670, AT4G16748, AT4G16750, AT4G16770, AT4G16790, AT4G16807, AT4G16830, AT4G16850, AT4G16935,
AT4G17000, AT4G17080, AT4G17085, AT4G17100, AT4G17245, AT4G17250, AT4G17310, AT4G17350, AT4G17360, AT4G17390, AT4G17410, AT4G17440, AT4G17505, AT4G17565, AT4G17580, AT4G17585, AT4G17587, AT4G17590, AT4G17610, AT4G17660, AT4G17670, AT4G17690, AT4G17700, AT4G17718, AT4G17780,
AT4G17800, AT4G17810, AT4G17900, AT4G17940, AT4G17960, AT4G17990, AT4G17998, AT4G18030, AT4G18150, AT4G18220, AT4G18250, AT4G18282, AT4G18310, AT4G18335, AT4G18340, AT4G18380, AT4G18422, AT4G18440, AT4G18460, AT4G18530, AT4G18596, AT4G18660, AT4G18690, AT4G18815, AT4G18840,
AT4G18850, AT4G18900, AT4G18905, AT4G18940, AT4G18975, AT4G19050, AT4G19060, AT4G19112, AT4G19160, AT4G19180, AT4G19200, AT4G19220, AT4G19360, AT4G19400, AT4G19410, AT4G19452, AT4G19460, AT4G19500, AT4G19510, AT4G19530, AT4G19570, AT4G19580, AT4G19720, AT4G19740, AT4G19750,
AT4G19780, AT4G19829, AT4G19925, AT4G19980, AT4G20040, AT4G20095, AT4G20160, AT4G20190, AT4G20200, AT4G20230, AT4G20300, AT4G20310, AT4G20320, AT4G20390, AT4G20430, AT4G20450, AT4G20730, AT4G20760, AT4G20830, AT4G20840, AT4G20980, AT4G21020, AT4G21110, AT4G21240, AT4G21260,
AT4G21360, AT4G21363, AT4G21420, AT4G21437, AT4G21450, AT4G21500, AT4G21570, AT4G21605, AT4G21660, AT4G21700, AT4G21780, AT4G21895, AT4G21902, AT4G21903, AT4G21910, AT4G21920, AT4G21950, AT4G22060, AT4G22120, AT4G22160, AT4G22165, AT4G22170, AT4G22190, AT4G22214, AT4G22250,
AT4G22290, AT4G22310, AT4G22320, AT4G22430, AT4G22513, AT4G22520, AT4G22545, AT4G22592, AT4G22730, AT4G22770, AT4G22785, AT4G22790, AT4G22860, AT4G22960, AT4G22980, AT4G22990, AT4G23000, AT4G23040, AT4G23120, AT4G23340, AT4G23350, AT4G23364, AT4G23370, AT4G23380, AT4G23390,
AT4G23432, AT4G23440, AT4G23470, AT4G23520, AT4G23530, AT4G23540, AT4G23580, AT4G23740, AT4G23860, AT4G23870, AT4G23970, AT4G24015, AT4G24050, AT4G24060, AT4G24175, AT4G24231, AT4G24290, AT4G24310, AT4G24320, AT4G24420, AT4G24430, AT4G24480, AT4G24550, AT4G24565, AT4G24710,
AT4G24750, AT4G24780, AT4G24790, AT4G24840, AT4G24860, AT4G24910, AT4G24970, AT4G25070, AT4G25160, AT4G25170, AT4G25210, AT4G25280, AT4G25330, AT4G25370, AT4G25400, AT4G25410, AT4G25433, AT4G25610, AT4G25620, AT4G25690, AT4G25835, AT4G25870, AT4G25980, AT4G26095, AT4G26120,
AT4G26130, AT4G26210, AT4G26220, AT4G26280, AT4G26290, AT4G26385, AT4G26390, AT4G26400, AT4G26483, AT4G26488, AT4G26490, AT4G26540, AT4G26550, AT4G26620, AT4G26630, AT4G26660, AT4G26675, AT4G26680, AT4G26701, AT4G26710, AT4G26790, AT4G26810, AT4G26880, AT4G26920, AT4G26940,
AT4G26950, AT4G26980, AT4G26990, AT4G27052, AT4G27090, AT4G27220, AT4G27240, AT4G27250, AT4G27415, AT4G27435, AT4G27450, AT4G27510, AT4G27560, AT4G27590, AT4G27740, AT4G27840, AT4G27870, AT4G27885, AT4G27890, AT4G27900, AT4G27980, AT4G28005, AT4G28100, AT4G28150, AT4G28181,
AT4G28260, AT4G28300, AT4G28330, AT4G28380, AT4G28397, AT4G28400, AT4G28410, AT4G28564, AT4G28570, AT4G28650, AT4G28670, AT4G28706, AT4G28775, AT4G28800, AT4G28811, AT4G28840, AT4G28940, AT4G29020, AT4G29035, AT4G29050, AT4G29100, AT4G29110, AT4G29240, AT4G29370, AT4G29450,
AT4G29520, AT4G29550, AT4G29570, AT4G29580, AT4G29600, AT4G29620, AT4G29640, AT4G29650, AT4G29654, AT4G29710, AT4G29920, AT4G29930, AT4G29950, AT4G29960, AT4G29970, AT4G29980, AT4G30020, AT4G30040, AT4G30090, AT4G30100, AT4G30150, AT4G30170, AT4G30180, AT4G30250, AT4G30310,
AT4G30330, AT4G30350, AT4G30400, AT4G30470, AT4G30500, AT4G30600, AT4G30630, AT4G30770, AT4G30790, AT4G30830, AT4G30940, AT4G30990, AT4G31000, AT4G31010, AT4G31020, AT4G31030, AT4G31060, AT4G31100, AT4G31115, AT4G31140, AT4G31210, AT4G31240, AT4G31248, AT4G31260, AT4G31280,
AT4G31330, AT4G31350, AT4G31351, AT4G31360, AT4G31410, AT4G31430, AT4G31441, AT4G31450, AT4G31460, AT4G31620, AT4G31640, AT4G31660, AT4G31740, AT4G31830, AT4G31880, AT4G32030, AT4G32140, AT4G32175, AT4G32190, AT4G32290, AT4G32330, AT4G32340, AT4G32350, AT4G32370, AT4G32430,
AT4G32440, AT4G32470, AT4G32475, AT4G32480, AT4G32510, AT4G32600, AT4G32605, AT4G32670, AT4G32700, AT4G32760, AT4G32780, AT4G32785, AT4G32790, AT4G32860, AT4G32870, AT4G32930, AT4G32970, AT4G32990, AT4G33060, AT4G33070, AT4G33080, AT4G33110, AT4G33150, AT4G33160, AT4G33170,
AT4G33380, AT4G33480, AT4G33620, AT4G33690, AT4G33700, AT4G33770, AT4G33800, AT4G33820, AT4G33905, AT4G33960, AT4G33985, AT4G34065, AT4G34090, AT4G34140, AT4G34220, AT4G34270, AT4G34400, AT4G34500, AT4G34540, AT4G34555, AT4G34560, AT4G34588, AT4G34600, AT4G34630, AT4G34660,
AT4G34670, AT4G34690, AT4G34750, AT4G34760, AT4G34770, AT4G34950, AT4G34960, AT4G34975, AT4G35070, AT4G35080, AT4G35110, AT4G35240, AT4G35270, AT4G35360, AT4G35370, AT4G35380, AT4G35530, AT4G35660, AT4G35720, AT4G35730, AT4G35750, AT4G35850, AT4G35905, AT4G35940, AT4G35987,
AT4G36000, AT4G36010, AT4G36080, AT4G36150, AT4G36170, AT4G36268, AT4G36270, AT4G36370, AT4G36430, AT4G36440, AT4G36470, AT4G36520, AT4G36530, AT4G36550, AT4G36560, AT4G36590, AT4G36640, AT4G36750, AT4G36790, AT4G36820, AT4G36840, AT4G36860, AT4G36925, AT4G36945, AT4G36970,
AT4G36988, AT4G37080, AT4G37095, AT4G37100, AT4G37110, AT4G37180, AT4G37190, AT4G37220, AT4G37235, AT4G37240, AT4G37250, AT4G37280, AT4G37290, AT4G37380, AT4G37440, AT4G37520, AT4G37530, AT4G37550, AT4G37553, AT4G37608, AT4G37660, AT4G37690, AT4G37850, AT4G37860, AT4G37900,
AT4G37950, AT4G38050, AT4G38052, AT4G38100, AT4G38200, AT4G38215, AT4G38260, AT4G38340, AT4G38350, AT4G38370, AT4G38480, AT4G38520, AT4G38660, AT4G38730, AT4G38760, AT4G38780, AT4G38790, AT4G38825, AT4G38890, AT4G38950, AT4G38980, AT4G39020, AT4G39040, AT4G39160, AT4G39170,
AT4G39195, AT4G39270, AT4G39280, AT4G39360, AT4G39380, AT4G39404, AT4G39420, AT4G39675, AT4G39690, AT4G39700, AT4G39750, AT4G39753, AT4G39760, AT4G39780, AT4G39795, AT4G39830, AT4G39840, AT4G39870, AT4G39970, AT4G39985, AT4G40011, AT4G40042, AT4G40045, AT4G40050, AT4G40080,
AT5G01010, AT5G01030, AT5G01050, AT5G01090, AT5G01110, AT5G01120, AT5G01170, AT5G01175, AT5G01200, AT5G01210, AT5G01230, AT5G01250, AT5G01260, AT5G01335, AT5G01365, AT5G01430, AT5G01480, AT5G01660, AT5G01700, AT5G01710, AT5G01712, AT5G01715, AT5G01720, AT5G01732, AT5G01740,
AT5G01849, AT5G01881, AT5G01890, AT5G01910, AT5G01950, AT5G01970, AT5G01990, AT5G02220, AT5G02330, AT5G02385, AT5G02435, AT5G02440, AT5G02460, AT5G02480, AT5G02550, AT5G02570, AT5G02580, AT5G02590, AT5G02740, AT5G02760, AT5G02890, AT5G02920, AT5G02930, AT5G02950, AT5G02960,
AT5G03100, AT5G03230, AT5G03250, AT5G03310, AT5G03320, AT5G03330, AT5G03377, AT5G03390, AT5G03430, AT5G03490, AT5G03495, AT5G03560, AT5G03580, AT5G03590, AT5G03600, AT5G03610, AT5G03620, AT5G03640, AT5G03668, AT5G03705, AT5G03750, AT5G03775, AT5G03830, AT5G03850, AT5G03870,
AT5G03890, AT5G03905, AT5G04030, AT5G04080, AT5G04120, AT5G04235, AT5G04267, AT5G04310, AT5G04350, AT5G04480, AT5G04500, AT5G04550, AT5G04670, AT5G04780, AT5G04810, AT5G04860, AT5G04885, AT5G04980, AT5G05010, AT5G05020, AT5G05090, AT5G05140, AT5G05190, AT5G05310, AT5G05400,
AT5G05420, AT5G05570, AT5G05650, AT5G05670, AT5G05720, AT5G05790, AT5G05830, AT5G05840, AT5G05900, AT5G05960, AT5G06043, AT5G06060, AT5G06110, AT5G06130, AT5G06180, AT5G06260, AT5G06330, AT5G06360, AT5G06370, AT5G06380, AT5G06400, AT5G06470, AT5G06480, AT5G06560, AT5G06570,
AT5G06610, AT5G06685, AT5G06730, AT5G06750, AT5G06790, AT5G06805, AT5G06810, AT5G06830, AT5G06970, AT5G07020, AT5G07030, AT5G07040, AT5G07152, AT5G07170, AT5G07260, AT5G07310, AT5G07322, AT5G07330, AT5G07400, AT5G07490, AT5G07650, AT5G07685, AT5G07710, AT5G07770, AT5G07790,
AT5G07800, AT5G07810, AT5G07940, AT5G07980, AT5G08010, AT5G08090, AT5G08220, AT5G08230, AT5G08350, AT5G08390, AT5G08400, AT5G08430, AT5G08440, AT5G08480, AT5G08500, AT5G08505, AT5G08520, AT5G08540, AT5G08630, AT5G08660, AT5G08670, AT5G08695, AT5G09210, AT5G09300, AT5G09345,
AT5G09430, AT5G09445, AT5G09450, AT5G09460, AT5G09461, AT5G09462, AT5G09463, AT5G09540, AT5G09620, AT5G09720, AT5G09755, AT5G09770, AT5G09780, AT5G09800, AT5G09840, AT5G09850, AT5G09960, AT5G10020, AT5G10040, AT5G10190, AT5G10235, AT5G10278, AT5G10290, AT5G10455, AT5G10504,
AT5G10570, AT5G10650, AT5G10710, AT5G10750, AT5G10780, AT5G10820, AT5G10830, AT5G10890, AT5G10946, AT5G10970, AT5G10980, AT5G10990, AT5G11020, AT5G11027, AT5G11080, AT5G11130, AT5G11220, AT5G11360, AT5G11460, AT5G11470, AT5G11475, AT5G11500, AT5G11560, AT5G11600, AT5G11660,
AT5G11730, AT5G11760, AT5G11770, AT5G11810, AT5G11820, AT5G11840, AT5G11850, AT5G11870, AT5G11900, AT5G11960, AT5G11990, AT5G12000, AT5G12050, AT5G12060, AT5G12085, AT5G12110, AT5G12150, AT5G12220, AT5G12280, AT5G12350, AT5G12360, AT5G12410, AT5G12420, AT5G12450, AT5G12890,
AT5G12900, AT5G12910, AT5G12920, AT5G12950, AT5G12960, AT5G12970, AT5G13181, AT5G13210, AT5G13240, AT5G13250, AT5G13370, AT5G13410, AT5G13485, AT5G13560, AT5G13590, AT5G13620, AT5G13655, AT5G13760, AT5G13770, AT5G13880, AT5G13940, AT5G14030, AT5G14035, AT5G14120, AT5G14210,
AT5G14230, AT5G14360, AT5G14370, AT5G14410, AT5G14460, AT5G14480, AT5G14495, AT5G14580, AT5G14610, AT5G14690, AT5G14700, AT5G14720, AT5G14790, AT5G14860, AT5G14880, AT5G14890, AT5G14920, AT5G14940, AT5G14995, AT5G15010, AT5G15070, AT5G15080, AT5G15120, AT5G15140, AT5G15190,
AT5G15260, AT5G15270, AT5G15300, AT5G15320, AT5G15390, AT5G15400, AT5G15480, AT5G15520, AT5G15560, AT5G15640, AT5G15660, AT5G15670, AT5G15680, AT5G15700, AT5G15750, AT5G15790, AT5G15845, AT5G15870, AT5G15950, AT5G16010, AT5G16030, AT5G16090, AT5G16100, AT5G16110, AT5G16200,
AT5G16230, AT5G16300, AT5G16350, AT5G16360, AT5G16450, AT5G16470, AT5G16500, AT5G16550, AT5G16567, AT5G16590, AT5G16610, AT5G16680, AT5G16700, AT5G16740, AT5G16800, AT5G16890, AT5G17000, AT5G17070, AT5G17073, AT5G17080, AT5G17100, AT5G17233, AT5G17270, AT5G17410, AT5G17440,
AT5G17460, AT5G17470, AT5G17600, AT5G17650, AT5G17760, AT5G17780, AT5G17795, AT5G17840, AT5G17847, AT5G17850, AT5G17900, AT5G17930, AT5G17960, AT5G17980, AT5G18037, AT5G18065, AT5G18090, AT5G18130, AT5G18150, AT5G18160, AT5G18190, AT5G18220, AT5G18230, AT5G18250, AT5G18260,
AT5G18310, AT5G18320, AT5G18330, AT5G18420, AT5G18460, AT5G18540, AT5G18550, AT5G18590, AT5G18600, AT5G18650, AT5G18720, AT5G18730, AT5G18740, AT5G18750, AT5G18840, AT5G18920, AT5G18980, AT5G18990, AT5G19060, AT5G19070, AT5G19090, AT5G19095, AT5G19100, AT5G19165, AT5G19257,
AT5G19270, AT5G19300, AT5G19340, AT5G19390, AT5G19440, AT5G19473, AT5G19480, AT5G19485, AT5G19640, AT5G19700, AT5G19740, AT5G19920, AT5G19960, AT5G20045, AT5G20080, AT5G20090, AT5G20100, AT5G20120, AT5G20170, AT5G20225, AT5G20260, AT5G20310, AT5G20440, AT5G20460, AT5G20550,
AT5G20580, AT5G20670, AT5G20700, AT5G20780, AT5G20810, AT5G20840, AT5G20940, AT5G20950, AT5G21030, AT5G21090, AT5G21100, AT5G21105, AT5G21110, AT5G21280, AT5G21535, AT5G21910, AT5G21940, AT5G21950, AT5G22070, AT5G22080, AT5G22090, AT5G22100, AT5G22150, AT5G22160, AT5G22210,
AT5G22310, AT5G22390, AT5G22400, AT5G22430, AT5G22440, AT5G22450, AT5G22460, AT5G22470, AT5G22530, AT5G22550, AT5G22555, AT5G22560, AT5G22620, AT5G22730, AT5G22780, AT5G22791, AT5G22850, AT5G22860, AT5G22930, AT5G22970, AT5G22990, AT5G23027, AT5G23100, AT5G23110, AT5G23155,
AT5G23170, AT5G23180, AT5G23240, AT5G23250, AT5G23350, AT5G23360, AT5G23370, AT5G23380, AT5G23390, AT5G23400, AT5G23405, AT5G23430, AT5G23460, AT5G23480, AT5G23575, AT5G23610, AT5G23665, AT5G23680, AT5G23760, AT5G23850, AT5G23890, AT5G23910, AT5G23920, AT5G23970, AT5G23989,
AT5G24000, AT5G24070, AT5G24155, AT5G24180, AT5G24190, AT5G24200, AT5G24220, AT5G24260, AT5G24313, AT5G24320, AT5G24350, AT5G24390, AT5G24430, AT5G24570, AT5G24580, AT5G24600, AT5G24620, AT5G24680, AT5G24735, AT5G24740, AT5G24840, AT5G24879, AT5G24880, AT5G24890, AT5G24915,
AT5G25040, AT5G25050, AT5G25080, AT5G25102, AT5G25210, AT5G25240, AT5G25280, AT5G25290, AT5G25360, AT5G25410, AT5G25475, AT5G25490, AT5G25500, AT5G25590, AT5G25600, AT5G25615, AT5G25625, AT5G25757, AT5G25770, AT5G25800, AT5G25820, AT5G25840, AT5G25955, AT5G25990, AT5G26050,
AT5G26080, AT5G26090, AT5G26100, AT5G26190, AT5G26220, AT5G26233, AT5G26262, AT5G26286, AT5G26300, AT5G26330, AT5G26617, AT5G26620, AT5G26630, AT5G26673, AT5G26680, AT5G26730, AT5G26731, AT5G26740, AT5G26749, AT5G26770, AT5G26790, AT5G26800, AT5G26810, AT5G26840, AT5G26848,
AT5G26990, AT5G27220, AT5G27230, AT5G27238, AT5G27280, AT5G27530, AT5G27550, AT5G27603, AT5G27606, AT5G27700, AT5G27880, AT5G27900, AT5G27920, AT5G27930, AT5G27950, AT5G28040, AT5G28050, AT5G28052, AT5G28053, AT5G28140, AT5G28160, AT5G28190, AT5G28200, AT5G28230, AT5G28237,
AT5G28240, AT5G28260, AT5G28285, AT5G28300, AT5G28400, AT5G28420, AT5G28450, AT5G28465, AT5G28470, AT5G28495, AT5G28497, AT5G28515, AT5G28523, AT5G28525, AT5G28545, AT5G28570, AT5G28600, AT5G28605, AT5G28630, AT5G28642, AT5G28644, AT5G28672, AT5G28690, AT5G28698, AT5G28700,
AT5G28760, AT5G28765, AT5G28773, AT5G28785, AT5G28823, AT5G28865, AT5G28886, AT5G28888, AT5G28890, AT5G28894, AT5G28897, AT5G28927, AT5G28935, AT5G28940, AT5G28970, AT5G29026, AT5G29029, AT5G29030, AT5G29033, AT5G29054, AT5G29550, AT5G29613, AT5G29635, AT5G29807, AT5G29890,
AT5G29975, AT5G30060, AT5G30390, AT5G30490, AT5G30942, AT5G31804, AT5G32037, AT5G32169, AT5G32410, AT5G32450, AT5G32470, AT5G32569, AT5G32605, AT5G32616, AT5G32654, AT5G32678, AT5G32975, AT5G33075, AT5G33259, AT5G33270, AT5G33280, AT5G33285, AT5G33330, AT5G33365, AT5G33370,
AT5G33399, AT5G33421, AT5G33432, AT5G34560, AT5G34790, AT5G34832, AT5G34833, AT5G34847, AT5G34849, AT5G34852, AT5G34925, AT5G35111, AT5G35118, AT5G35150, AT5G35180, AT5G35200, AT5G35207, AT5G35337, AT5G35339, AT5G35344, AT5G35380, AT5G35400, AT5G35413, AT5G35416, AT5G35420,
AT5G35450, AT5G35470, AT5G35475, AT5G35525, AT5G35526, AT5G35560, AT5G35580, AT5G35601, AT5G35602, AT5G35603, AT5G35610, AT5G35615, AT5G35720, AT5G35760, AT5G35810, AT5G35926, AT5G35930, AT5G35932, AT5G35935, AT5G35970, AT5G36015, AT5G36080, AT5G36190, AT5G36200, AT5G36223,
AT5G36240, AT5G36296, AT5G36297, AT5G36903, AT5G36925, AT5G36960, AT5G36990, AT5G37130, AT5G37140, AT5G37160, AT5G37170, AT5G37240, AT5G37250, AT5G37310, AT5G37330, AT5G37360, AT5G37440, AT5G37445, AT5G37476, AT5G37520, AT5G37540, AT5G37560, AT5G37730, AT5G37790, AT5G37795,
AT5G37840, AT5G37875, AT5G37880, AT5G37960, AT5G37990, AT5G38000, AT5G38010, AT5G38035, AT5G38037, AT5G38070, AT5G38096, AT5G38100, AT5G38155, AT5G38170, AT5G38210, AT5G38212, AT5G38220, AT5G38270, AT5G38285, AT5G38310, AT5G38440, AT5G38460, AT5G38550, AT5G38570, AT5G38650,
AT5G38790, AT5G38820, AT5G38840, AT5G38895, AT5G38910, AT5G38960, AT5G38975, AT5G38980, AT5G39010, AT5G39090, AT5G39205, AT5G39230, AT5G39245, AT5G39330, AT5G39380, AT5G39410, AT5G39430, AT5G39450, AT5G39471, AT5G39473, AT5G39480, AT5G39532, AT5G39770, AT5G39785, AT5G39850,
AT5G39910, AT5G39980, AT5G40040, AT5G40060, AT5G40130, AT5G40140, AT5G40250, AT5G40270, AT5G40300, AT5G40310, AT5G40316, AT5G40348, AT5G40540, AT5G40620, AT5G40630, AT5G40690, AT5G40700, AT5G40710, AT5G40720, AT5G40750, AT5G40810, AT5G40860, AT5G40970, AT5G40980, AT5G41030,
AT5G41060, AT5G41100, AT5G41110, AT5G41120, AT5G41140, AT5G41180, AT5G41190, AT5G41300, AT5G41310, AT5G41380, AT5G41400, AT5G41401, AT5G41470, AT5G41500, AT5G41540, AT5G41605, AT5G41620, AT5G41685, AT5G41690, AT5G41710, AT5G41720, AT5G41740, AT5G41750, AT5G41765, AT5G41780,
AT5G41800, AT5G42190, AT5G42200, AT5G42210, AT5G42232, AT5G42250, AT5G42320, AT5G42360, AT5G42405, AT5G42420, AT5G42430, AT5G42470, AT5G42504, AT5G42560, AT5G42570, AT5G42610, AT5G42620, AT5G42645, AT5G42655, AT5G42660, AT5G42670, AT5G42677, AT5G42720, AT5G42730, AT5G42930,
AT5G43000, AT5G43066, AT5G43150, AT5G43180, AT5G43196, AT5G43210, AT5G43240, AT5G43403, AT5G43410, AT5G43420, AT5G43570, AT5G43720, AT5G43740, AT5G43745, AT5G43790, AT5G43800, AT5G43830, AT5G43910, AT5G43960, AT5G44005, AT5G44065, AT5G44080, AT5G44150, AT5G44170, AT5G44220,
AT5G44230, AT5G44260, AT5G44300, AT5G44306, AT5G44350, AT5G44390, AT5G44400, AT5G44418, AT5G44470, AT5G44500, AT5G44520, AT5G44550, AT5G44565, AT5G44568, AT5G44572, AT5G44578, AT5G44582, AT5G44585, AT5G44630, AT5G44660, AT5G44680, AT5G44720, AT5G44730, AT5G44760, AT5G44770,
AT5G44910, AT5G44973, AT5G45000, AT5G45030, AT5G45095, AT5G45113, AT5G45120, AT5G45170, AT5G45180, AT5G45190, AT5G45200, AT5G45210, AT5G45220, AT5G45230, AT5G45240, AT5G45275, AT5G45310, AT5G45320, AT5G45350, AT5G45480, AT5G45500, AT5G45540, AT5G45570, AT5G45640, AT5G45720,
AT5G45760, AT5G45790, AT5G45850, AT5G45920, AT5G46010, AT5G46040, AT5G46080, AT5G46120, AT5G46295, AT5G46310, AT5G46417, AT5G46430, AT5G46530, AT5G46550, AT5G46580, AT5G46620, AT5G46630, AT5G46660, AT5G46680, AT5G46710, AT5G46730, AT5G46770, AT5G46850, AT5G46874, AT5G46900,
AT5G46910, AT5G46915, AT5G47020, AT5G47050, AT5G47060, AT5G47130, AT5G47150, AT5G47160, AT5G47170, AT5G47180, AT5G47225, AT5G47380, AT5G47430, AT5G47440, AT5G47490, AT5G47510, AT5G47540, AT5G47610, AT5G47690, AT5G47700, AT5G47730, AT5G47740, AT5G47790, AT5G47830, AT5G47860,
AT5G47900, AT5G47928, AT5G47950, AT5G47980, AT5G48020, AT5G48060, AT5G48110, AT5G48175, AT5G48200, AT5G48205, AT5G48290, AT5G48350, AT5G48385, AT5G48465, AT5G48490, AT5G48500, AT5G48510, AT5G48560, AT5G48605, AT5G48610, AT5G48620, AT5G48650, AT5G48660, AT5G48675, AT5G48680,
AT5G48710, AT5G48730, AT5G48750, AT5G48780, AT5G48800, AT5G48860, AT5G49015, AT5G49050, AT5G49100, AT5G49110, AT5G49170, AT5G49215, AT5G49280, AT5G49320, AT5G49334, AT5G49350, AT5G49410, AT5G49430, AT5G49465, AT5G49525, AT5G49530, AT5G49540, AT5G49580, AT5G49680, AT5G49690,
AT5G49700, AT5G49780, AT5G49790, AT5G49800, AT5G49850, AT5G49900, AT5G49920, AT5G49950, AT5G49960, AT5G49990, AT5G50000, AT5G50010, AT5G50011, AT5G50012, AT5G50050, AT5G50120, AT5G50130, AT5G50150, AT5G50180, AT5G50220, AT5G50330, AT5G50340, AT5G50350, AT5G50410, AT5G50420,
AT5G50460, AT5G50740, AT5G50780, AT5G50801, AT5G50805, AT5G50860, AT5G50900, AT5G50915, AT5G50990, AT5G51080, AT5G51150, AT5G51190, AT5G51195, AT5G51260, AT5G51270, AT5G51320, AT5G51410, AT5G51470, AT5G51510, AT5G51570, AT5G51670, AT5G51680, AT5G51740, AT5G51770, AT5G51780,
AT5G51790, AT5G51795, AT5G51812, AT5G51880, AT5G51920, AT5G51930, AT5G51980, AT5G52020, AT5G52050, AT5G52070, AT5G52270, AT5G52280, AT5G52390, AT5G52430, AT5G52495, AT5G52547, AT5G52580, AT5G52680, AT5G52730, AT5G52750, AT5G52800, AT5G52820, AT5G52882, AT5G52890, AT5G52901,
AT5G52940, AT5G52975, AT5G52990, AT5G53020, AT5G53030, AT5G53144, AT5G53150, AT5G53240, AT5G53320, AT5G53410, AT5G53420, AT5G53451, AT5G53486, AT5G53500, AT5G53570, AT5G53592, AT5G53640, AT5G53730, AT5G53740, AT5G53750, AT5G53770, AT5G53780, AT5G53790, AT5G53800, AT5G53830,
AT5G53840, AT5G53880, AT5G53960, AT5G54067, AT5G54090, AT5G54145, AT5G54148, AT5G54200, AT5G54300, AT5G54410, AT5G54460, AT5G54520, AT5G54560, AT5G54950, AT5G54980, AT5G55100, AT5G55140, AT5G55210, AT5G55290, AT5G55380, AT5G55420, AT5G55508, AT5G55510, AT5G55530, AT5G55550,
AT5G55560, AT5G55565, AT5G55650, AT5G55660, AT5G55750, AT5G55780, AT5G55830, AT5G55855, AT5G55860, AT5G55870, AT5G55900, AT5G55950, AT5G55980, AT5G56040, AT5G56050, AT5G56060, AT5G56070, AT5G56100, AT5G56120, AT5G56160, AT5G56200, AT5G56220, AT5G56240, AT5G56310, AT5G56380,
AT5G56430, AT5G56460, AT5G56530, AT5G56544, AT5G56570, AT5G56690, AT5G56790, AT5G56840, AT5G56880, AT5G56890, AT5G56910, AT5G56920, AT5G57035, AT5G57060, AT5G57070, AT5G57100, AT5G57123, AT5G57126, AT5G57130, AT5G57150, AT5G57181, AT5G57290, AT5G57330, AT5G57391, AT5G57400,
AT5G57410, AT5G57480, AT5G57500, AT5G57510, AT5G57580, AT5G57610, AT5G57625, AT5G57670, AT5G57710, AT5G57720, AT5G57770, AT5G57830, AT5G57840, AT5G57887, AT5G57960, AT5G58030, AT5G58100, AT5G58110, AT5G58120, AT5G58150, AT5G58160, AT5G58300, AT5G58330, AT5G58375, AT5G58390,
AT5G58412, AT5G58420, AT5G58495, AT5G58530, AT5G58540, AT5G58610, AT5G58680, AT5G58787, AT5G58900, AT5G58920, AT5G59000, AT5G59020, AT5G59050, AT5G59080, AT5G59110, AT5G59130, AT5G59170, AT5G59260, AT5G59350, AT5G59360, AT5G59390, AT5G59470, AT5G59480, AT5G59660, AT5G59770,
AT5G59790, AT5G59990, AT5G60142, AT5G60160, AT5G60350, AT5G60370, AT5G60400, AT5G60430, AT5G60460, AT5G60530, AT5G60553, AT5G60570, AT5G60580, AT5G60590, AT5G60630, AT5G60650, AT5G60670, AT5G60680, AT5G60700, AT5G60710, AT5G60750, AT5G60760, AT5G60978, AT5G60990, AT5G61090,
AT5G61120, AT5G61140, AT5G61190, AT5G61290, AT5G61300, AT5G61330, AT5G61345, AT5G61390, AT5G61412, AT5G61445, AT5G61490, AT5G61510, AT5G61560, AT5G61570, AT5G61590, AT5G61610, AT5G61680, AT5G61720, AT5G61800, AT5G61950, AT5G61970, AT5G61990, AT5G61997, AT5G62080, AT5G62130,
AT5G62140, AT5G62260, AT5G62300, AT5G62420, AT5G62560, AT5G62576, AT5G62620, AT5G62710, AT5G62800, AT5G62865, AT5G62890, AT5G62900, AT5G62910, AT5G62950, AT5G63040, AT5G63060, AT5G63087, AT5G63135, AT5G63180, AT5G63190, AT5G63260, AT5G63340, AT5G63350, AT5G63620, AT5G63640,
AT5G63680, AT5G63690, AT5G63700, AT5G63710, AT5G63930, AT5G63941, AT5G63960, AT5G64030, AT5G64100, AT5G64190, AT5G64230, AT5G64320, AT5G64341, AT5G64342, AT5G64343, AT5G64401, AT5G64430, AT5G64650, AT5G64690, AT5G64710, AT5G64830, AT5G64850, AT5G64880, AT5G65040, AT5G65130,
AT5G65170, AT5G65180, AT5G65207, AT5G65220, AT5G65240, AT5G65250, AT5G65300, AT5G65305, AT5G65340, AT5G65440, AT5G65445, AT5G65470, AT5G65495, AT5G65560, AT5G65575, AT5G65580, AT5G65590, AT5G65600, AT5G65650, AT5G65660, AT5G65676, AT5G65687, AT5G65740, AT5G65920, AT5G65925,
AT5G65980, AT5G66050, AT5G66180, AT5G66220, AT5G66330, AT5G66370, AT5G66440, AT5G66500, AT5G66550, AT5G66560, AT5G66580, AT5G66600, AT5G66770, AT5G66817, AT5G66820, AT5G66840, AT5G66950, AT5G67000, AT5G67010, AT5G67020, AT5G67040, AT5G67050, AT5G67090, AT5G67120, AT5G67140,
AT5G67200, AT5G67265, AT5G67290, AT5G67350, AT5G67411, AT5G67430, AT5G67460, AT5G67490, AT5G67550, AT5G67630, AT5G67640, ATARD2, ATATH8, ATAUX2-11, ATB BETA, ATB' GAMMA, ATBETAFRUCT4, ATBFRUCT1, ATBRXL2, AtCDC48B, AtCDC48C, ATCHR12, ATCHX1, ATCRT1, ATCS,
ATCSA-1, ATCSLC08, ATCTH, ATDOF4.2, ATE1, ATE2F2, ATFP8, ATG18D, ATG18G, ATG3, ATG8F, ATGP4, ATH1, ATH9, ATHB-15, ATHB13, ATHM2, ATHXK4, ATIM, AtIPCS1, AtIPCS2, ATK1, ATK2, ATK4, ATK5,
AtkdsA1, ATKRS-1, ATL2, ATL4, ATL43, ATL4H, ATL5, ATL8, ATLIG4, ATLP-1, ATM, ATM1, ATMAK3, ATMAP65-6, ATMIN7, ATML1, ATMND1, ATMPK13, ATMPK8, ATMS1, AtMYB103, ATMYC1, ATN, ATN1, AtNug2,
ATOZI1, ATP-PRT2, ATPK7, ATPMEPCRD, AtPOT1b, ATPXG2, ATR, ATRAD17, ATRBP45C, ATRER1C1, ATRX, ATRZ-1A, ATS1, ATS2, AtS40-3, ATSAC1, ATSDI1, AtSec20, ATSERAT3;1, ATSIK, ATSK12, ATSMC2, ATSPS4F, ATSYTF, ATTPS6,
ATU2AF65A, ATVPS33, ATXR6, AUF1, AUG3, AUG4, AUG6, AUG7, AUR1, AUR2, AUX1, AVA-P1, AVA-P2, AVA-P4, AXR1, AXS1, AXS2, AZI1, B ALPHA, B120, B160, B73, BAC2, BAG1, BAG2,
BAG6, BAK1, BAM1, BAM2, BAM3, BAP2, BARS1, BAS, BAS1, BASL, BAT1, BBX12, BBX13, BBX14, BBX15, BBX17, BBX18, BBX19, BBX21, BBX29, BBX8, BBX9, BCA3, BCAT-2, BCAT3,
BCAT4, BCAT7, BCCP2, BCE2, BCP1, BEE1, BEE2, BEE3, BEH1, BEH3, BEL1, BEL10, BETA-OHASE 1, BETA-VPE, BG5, BGAL1, BGAL11, BGAL12, BGAL14, BGAL16, BGAL17, BGAL2, BGAL3, BGAL8, BGAL9,
BGLU11, BGLU15, BGLU16, BGLU19, BGLU2, BGLU24, BGLU25, BGLU27, BGLU28, BGLU31, BGLU40, BGLU41, BGLU42, BGLU43, BGLU47, BGLU7, BG_PPAP, bHLH093, bHLH104, bHLH115, bHLH121, BHLH32, BHLH92, BI1, BIG

Transcription factor: DAG2 (AT2G46590)
